Organism: Mus musculus
Source: Mouse Genome Informatics, Mammalian Phenotype annotations of single-gene genotypes

Genes whose perturbation gives this phenotype (9):
- Mad2l2 (MAD2 mitotic arrest deficient-like 2): Mad2l2<repro22>/Mad2l2<repro22> PMID:24356953; Mad2l2<tm1.1Mpz>/Mad2l2<tm1.1Mpz> PMID:24009519
- Trim37 (tripartite motif-containing 37): Trim37<Gt(RRO307)Byg>/Trim37<Gt(RRO307)Byg> PMID:27044324
- Prdm14 (PR domain containing 14): Prdm14<tm1Sait>/Prdm14<tm1Sait> PMID:18622394
- Kitl (kit ligand): Kitl<Sl-J>/Kitl<Sl-J>
- Nanos3 (nanos C2HC-type zinc finger 3): Nanos3<tm1Ysa>/Nanos3<tm1Ysa> PMID:12947200
- Fancl (Fanconi anemia, complementation group L): Fancl<gcd>/Fancl<tm1Ceb> PMID:12417526
- Nr0b1 (nuclear receptor subfamily 0, group B, member 1): Nr0b1<tm1.1Lja>/Y PMID:9843206
- Brca2 (breast cancer 2, early onset): Brca2<tm1Cam>/Brca2<tm1Cam> PMID:9537225
- Pcna (proliferating cell nuclear antigen): Pcna<tm1Jcbs>/Pcna<tm1Jcbs> PMID:17664295

Phenotype: absent germ cells
absence of germ cells, that is, any of the reproductive (generative) cells of a multicellular organism, whether they are undifferentiated or fully differentiated
Identifier: MP:0004806
Parent terms: is a decreased germ cell number
